Organism: Drosophila melanogaster
Source: GTRD 18.06
Method: at least one ChIP-seq meta-cluster of the factor in the promoter, -1000 to +100 bp from the transcription start site

Bound genes (722):
snoRNA:Psi18S-1377a, Vha68-2, CG15514, Dtwd2, Lamtor3, bbg, sgg, Idgf2, Ucp4A, Nepl20, CG3719, Unc50, Syp, shep, CG8032, YME1L, prage, Setd3, Bap60, eIF2beta, CG5541, CG44000, lncRNA:CR43126, Ten-a, Fer1HCH,
CR15345, lncRNA:CR45352, CG1632, CG43658, Atg17, FBgn0260441, aph-1, scaRNA:MeU5-C46, SsRbeta, l(1)G0320, Psf3, CG34289, CG13501, ND-B15, Traf4, CG13038, Klp31E, Rpp20, Msp300, Hat1, sds22, csw, CG18622, CG8187, lncRNA:CR44712,
CG2608, tRNA:Leu-CAA-2-2, IntS6, RpS21, sicily, RpS8, knon, Nin, ATPsynB, MYPT-75D, XRCC1, lncRNA:CR45234, CG11710, CG5888, RpS10b, wtrw, Hr78, FBgn0026370, Tango2, tyn, Rtel1, pod1, RpL19, CG13931, asRNA:CR45908,
CG7694, lncRNA:CR44379, CG16854, scny, par-6, fng, CG5885, asRNA:CR44512, GstT4, Wdr37, lncRNA:CR44619, lncRNA:CR45168, bs, UK114, CG5214, Msr-110, Ttd14, Cnx99A, sdk, CG5535, TRAM, Atet, tRNA:Met-CAT-1-2, CG1602, wake,
sqd, CG3842, stg, alc, brwl, blw, CG16989, Cpsf100, Pgant9, CG17075, lncRNA:CR45552, Gcn5, cpo, CG8043, Mur89F, zf30C, CG31871, prtp, CG45089, rdog, FBgn0264816, Ldh, snoRNA:Me28S-A774a, Gapdh2, CG1785,
ITP, CG12818, rt, mlt, CG1208, CG31650, KaiR1D, Hsc70-3, Cnep1r2, Hex-A, MED15, Ac78C, Inx2, CG5098, CG5355, Idua, Muted, CG42353, CG42306, tRNA:Glu-CTC-3-1, CG6847, lncRNA:CR44589, Syx4, fray, Ciao1,
CG42694, Elp6, CG12096, slgA, Mcm6, Mer, Galphao, CG8142, CG9522, levy, DNaseII, lncRNA:CR45399, Fatp2, js, CG8188, H2.0, wmd, asrij, Ppcdc, eIF2Bbeta, CG13058, Su(var)2-HP2, AMPdeam, Gint3, CG42497,
lncRNA:CR34335, Tsp42El, LysX, pdgy, DCP2, Ptpmeg2, vers, Gr32a, Lon, Psa, fws, CG1812, Alk, RpS3A, Sec61beta, Mal-A5, Spn100A, asRNA:CR44429, Apoltp, CG12237, CG17294, CG2930, lqfR, RpS28b, CG2816,
p24-1, eEF1alpha1, Zip71B, Rab18, E(spl)m7-HLH, Dhc36C, C1GalTA, flw, CG15484, CROT, snoRNA:Me28S-A774b, CG13293, aln, CG3309, ND-B18, CG44569, Ir94h, l(2)k01209, Ent2, mei-W68, CG7992, Hers, bic, nebu, sha,
lncRNA:CR44503, glo, Inx7, CG12643, ATPsynE, Ac13E, cry, CG8034, trol, CG6770, Agpat3, APP-BP1, stj, mal, p115, MESR4, CG9743, ZnT63C, Sec61gamma, Afti, snoRNA:Psi28S-1175a, CG3655, Ino80, DIP1, CG4259,
lncRNA:CR44605, CSN8, ox, Lim1, Gbs-76A, east, pigs, lncRNA:CR42794, Kdm5, moody, CG32687, Reph, CG17982, CG16721, Grx1, CG30394, qsm, lncRNA:CR44651, SkpA, Obp99b, CG6231, CG8673, Mad, CG42524, Fbxl4,
lncRNA:flam, CG3104, Moe, Dgkepsilon, lncRNA:CR44222, dnc, PIG-F, CG9921, lncRNA:CR44893, Sirt6, cue, sno, chb, CG7330, CG1307, Irbp18, NP15.6, CG45544, CG11151, CG32115, tyf, CG15784, spidey, numb, Obp83g,
Dsp1, RpS7, CG43783, CG1142, lncRNA:CR32660, Tapdelta, CG34221, JMJD6, jbug, Tob, BEAF-32, lncRNA:CR45306, CG34377, CG7943, RpL4, FBgn0266526, amon, lncRNA:CR43837, CG42496, Xe7, CG45064, Pax, CG31431, OtopLa, mrt,
htk, CG14502, CG5757, Usp39, orb2, CG9815, AnxB10, Tim10, Kebab, CG4598, CG17896, CG33995, lncRNA:CR43234, lncRNA:CR44867, CG8420, Hexo2, CG4294, mRpS2, beta4GalNAcTB, twr, mEFTs, Gprk2, l(3)neo38, Samuel, Kah,
Usp7, org-1, lncRNA:CR44091, CG5910, COX5A, ND-ASHI, unc, Atxn7, Cpr72Eb, Tsp5D, snoRNA:Psi28S-2626, CG14818, CG12817, CG6180, C3G, CG32407, alt, chif, CG10433, CG10383, ND-75, Adk2, RAF2, CG17104, bib,
dpr14, lncRNA:CR44366, hiw, CG33932, Mgstl, Pde6, cnc, aru, Mon1, ph-p, Hen1, scat, CG43059, lncRNA:CR42657, Aven, COX6B, SmD3, CG5160, mir-2491, bowl, fkh, twz, CG32813, Bruce, CG7394,
Brf, CG6178, lncRNA:CR45298, spi, FBgn0028336, CG14207, CG44838, FucTB, fw, CG12316, lncRNA:CR31044, lncRNA:CR44709, Keap1, GNBP3, ASPP, CG34056, pont, CG10165, chas, imd, p, Dh31-R, CG2540, Sqor, Sk2,
phr6-4, bves, CG34355, CG1635, CG18428, REG, CG7071, FBgn0019643, slv, ver, CG15742, CG13390, CG13994, CG10479, VhaAC39-1, Kal1, CG14968, mgl, lncRNA:CR43434, lncRNA:CR45754, lncRNA:CR43436, asRNA:CR42254, CG17778, lncRNA:CR44760, Dp1,
IntS4, RpL35, dup, ben, MFS10, tral, CG10555, snoRNA:Or-CD8, ds, mon2, swa, Tgi, CG5500, Slu7, sick, CG9471, bbx, eIF4A, sut1, HPS1, CG15172, asRNA:CR43243, Best2, lncRNA:CR44936, spri,
hop, nej, CG10237, Usp30, CG8202, Hmgs, pnut, lncRNA:CR44547, FBgn0050497, RhoGAP19D, BCAS2, tth, snoRNA:Me28S-G2173, Pkc98E, sm, Hrb87F, lncRNA:CR45984, Patr-1, apt, subdued, PIG-G, CG31174, capu, eIF4EHP, PTPMT1,
CG3638, tmod, p38a, sea, CG7322, CG31778, Srx, CG3776, Sema2a, Gs2, comt, Tak1, CG6044, shop, CG42795, fliI, Amun, CG32772, Rnp4F, CG32512, px, lncRNA:CR45906, Poxm, CG44286, lncRNA:CR45597,
tutl, lncRNA:CR43700, RpS5b, yin, mew, CG3955, CG15445, CG12268, tty, lncRNA:CR45052, CG15646, Rack1, E(z), tRNA:Gln-TTG-2-1, Stt3A, CG10151, Trmt6, HP6, asRNA:CR45108, Coa8, GrlHz, CG34206, CG31886, SNF4Agamma, Grp170,
Dyro, CG1227, Snx21, CG12877, CG5693, Pex11ab, regucalcin, CG4914, SrpRalpha, Dpit47, Nepl19, CG4586, Mec2, CG32767, sty, CG14561, CngA, magu, gce, CG32982, asRNA:CR43933, CG13921, Blos3, Mob2, CG34007,
RluA-1, Pak, RpL7, Ca-alpha1T, FBgn0036999, Rb97D, gro, Alp12, CG10209, CG9801, Hs3st-A, sff, RpL18A, CG2772, M1BP, lncRNA:CR43963, rdgB, CG2004, RpL26, NFAT, kay, RpL32, bdwf, CadN, lncRNA:CR44149,
elav, Vha36-1, CG6878, Mco4, CG11755, CG3198, RpS3, CG4297, rau, asRNA:CR44018, pbl, lncRNA:CR44723, CG45065, CG8320, pico, CG11964, CG8788, CG12075, Gbp1, CG34417, CG17734, Gmap, CG18809, CG17726, GNBP1,
CG1943, Dus2, rdgC, CG34038, lncRNA:CR43716, Gbp2, sti, lncRNA:CR45054, CG13085, CG31633, PNPase, mts, CG17574, RpS13, CG7806, ClC-a, dysf, CG10338, Hrd3, htl, Ripalpha, B52, ND-13A, CG4496, sw,
ND-51, fzr, CG33116, Ugalt, asRNA:CR44982, CG3902, Tina-1, lncRNA:CR32636, Aptx, Cyp6t1, St2, CG13204, Timp, cpx, CG34107, CG6891, FBgn0259700, Nup35, RpS16, CBP, par-1, Vml, RpL23A, Alh, ND-B22,
Bub1, Bx42, CG2246, lncRNA:CR45820, Aplip1, tapas, Lip4, lncRNA:CR43399, CG5254, rin, Lmpt, CG42260, nord, Tip60, CG15211, Tim8, CG13850, Rpn5, lncRNA:CR44681, Spred, Glyp, GNBP2, CG5567, Dic1, Oda,
CG44001, Sptr, CG2258, larp, CG5758, ms(3)K81, p53, CG1607, Hmt4-20, stv, Arfrp1, E(spl)mdelta-HLH, CG43736, Fer2LCH, CG42240, CG7810, lncRNA:CR44810, CAP, Karl, ND-MNLL, gprs, FBgn0086031

Factor: achi (achintya)
